presumptive blood
Danio rerio, FishEnrichr library Phenotype GeneRIF Predicted zscore

Set type: genes predicted for the term from their co-expression with genes already linked to it

Genes (87):
- ackr3b (atypical chemokine receptor 3b)
- acvrl1 (activin A receptor like type 1)
- adgra2 (adhesion G protein-coupled receptor A2)
- ahr2 (aryl hydrocarbon receptor 2)
- amotl2a (angiomotin like 2a)
- aqp1a.1 (aquaporin 1 (Colton blood group) a, tandem duplicate 1)
- aqp8a.1 (aquaporin 8a, tandem duplicate 1)
- bmp10 (bone morphogenetic protein 10)
- cav1 (caveolin 1)
- ccdc80 (coiled-coil domain containing 80)
- cdh5 (cadherin 5)
- cldn5a (claudin 5a)
- cmlc1 (cardiac myosin light chain-1)
- cnn2 (calponin 2)
- crip2 (cysteine rich protein 2)
- dhh (desert hedgehog signaling molecule)
- dll4 (delta like canonical Notch ligand 4)
- dusp6 (dual specificity phosphatase 6)
- dysf (dysferlin, limb girdle muscular dystrophy 2B (autosomal recessive))
- ednraa (endothelin receptor type Aa)
- egfl7 (EGF like domain multiple 7)
- ehd1b (EH domain containing 1b)
- epas1b (endothelial PAS domain protein 1b)
- ephb4b (eph receptor B4b)
- erbb2 (erb-b2 receptor tyrosine kinase 2)
- erg (ETS transcription factor ERG)
- esama (endothelial cell adhesion molecule a)
- esr1 (estrogen receptor 1)
- etsrp (ETS1-related protein)
- flncb (filamin C, gamma b (actin binding protein 280))
- flt1 (fms related receptor tyrosine kinase 1)
- flt4 (fms related receptor tyrosine kinase 4)
- foxc1a (forkhead box C1a)
- frem1b (Fras1 related extracellular matrix 1b)
- gas6 (growth arrest specific 6)
- gata4 (GATA binding protein 4)
- gata5 (GATA binding protein 5)
- gna12a (G protein subunit alpha 12a)
- heg1 (heart development protein with EGF like domains 1)
- hes1 (hes family bHLH transcription factor 1)
- hey2 (hes related family bHLH transcription factor with YRPW motif 2)
- hspa12b (heat shock protein family A (Hsp70) member 12B)
- igf2b (insulin like growth factor 2b)
- il6st (interleukin 6 cytokine family signal transduce)
- itga5 (integrin subunit alpha 5)
- jam3b (junctional adhesion molecule 3b)
- kank2 (KN motif and ankyrin repeat domains 2)
- kdr (kinase insert domain receptor (a type III receptor tyrosine kinase))
- kdrl (kinase insert domain receptor like)
- klf6a (KLF transcription factor 6a)
- ltbp3 (latent transforming growth factor beta binding protein 3)
- macf1a (microtubule actin crosslinking factor 1a)
- mcamb (melanoma cell adhesion molecule b)
- mmp15b (matrix metallopeptidase 15b)
- msna (moesin a)
- mvp (major vault protein)
- myh10 (myosin, heavy chain 10, non-muscle)
- myo18ab (myosin XVIIIA b)
- myo1cb (myosin Ic, paralog b)
- myo1ea (myosin IEa)
- notch1b (notch receptor 1b)
- pdgfrb (platelet-derived growth factor receptor, beta polypeptide)
- pkd2 (polycystic kidney disease 2)
- plod1a (procollagen-lysine, 2-oxoglutarate 5-dioxygenase 1a)
- prdm1a (PR domain containing 1a, with ZNF domain)
- rhoua (ras homolog family member Ua)
- rock2a (rho-associated, coiled-coil containing protein kinase 2a)
- sele (selectin E)
- serpine1 (serpin peptidase inhibitor, clade E (nexin, plasminogen activator inhibitor type 1), member 1)
- slit3 (slit homolog 3 (Drosophila))
- smad3a (SMAD family member 3a)
- sox18 (SRY-box transcription factor 18)
- sox7 (SRY-box transcription factor 7)
- spry4 (sprouty homolog 4 (Drosophila))
- stab2 (stabilin 2)
- tbx20 (T-box transcription factor 20)
- tbx2b (T-box transcription factor 2b)
- tek (TEK tyrosine kinase, endothelial)
- tgfb2 (transforming growth factor, beta 2)
- tgfb3 (transforming growth factor, beta 3)
- tie1 (tyrosine kinase with immunoglobulin-like and EGF-like domains 1)
- tmem88a (transmembrane protein 88 a)
- trpv4 (transient receptor potential cation channel, subfamily V, member 4)
- urp1 (urotensin-related peptide 1)
- vclb (vinculin b)
- vgll4b (vestigial-like family member 4b)
- wwtr1 (WW domain containing transcription regulator 1)
